GTPase regulator activity (GO:0030695)
Caenorhabditis elegans, WormEnrichr library GO Molecular Function GeneRIF Predicted zscore

Set type: genes predicted for the term from their co-expression with genes already linked to it

Genes (200):
sam-10, pqn-59, coh-1, smc-4, rpi-2, cdc-25.2, tsct-2, taf-2, toca-1, rin-1, wdfy-3, spr-5, hmp-1, cam-1, pac-1, baz-2, hecd-1, zoo-1, syd-2, cdh-4, hrpr-1, ccr-4, sup-37, gei-8, rig-4,
trr-1, unc-34, crb-1, M03C11.3, afd-1, trpp-9, Y50D7A.8, bet-1, zag-1, lrp-2, hmr-1, citk-1, ldb-1, apr-1, prp-8, pqn-41, ced-11, scc-3, sup-26, daf-19, dpy-27, pis-1, ubr-5, T24B8.7, C52B9.8,
T26C12.3, let-765, snx-27, dpy-21, chd-3, cdc-14, set-16, pig-1, cls-3, C06B8.7, ing-3, Y39G10AR.11, mep-1, par-3, magi-1, pqn-20, let-711, ogt-1, ceh-44, egl-27, xpo-1, let-363, pbrm-1, igcm-3, him-1,
ain-2, nhl-2, sax-7, grdn-1, W03G11.4, cip-2A, cbp-1, epc-1, tol-1, jmjd-2, lat-1, plx-2, set-19, mrck-1, F12F6.1, ssl-1, swsn-1, eya-1, rbr-2, mel-11, vab-1, bltp-2, cnk-1, swsn-7, daf-1,
sup-17, lin-36, smc-3, ppm-1.D, mig-38, jac-1, osg-1, tam-1, ebax-1, nsy-1, lin-59, sdn-1, madd-2, csk-1, snrp-200, lgl-1, phkb-1, sor-1, sur-2, dpy-28, hmp-2, mes-3, efn-4, dip-2, mtm-5,
chd-7, sma-1, unc-33, maco-1, lst-6, unc-26, dlg-1, tres-1, bet-2, nurf-1, swsn-4, attf-3, ani-1, arrd-4, unc-40, pop-1, mbk-2, ten-1, pqn-87, let-418, daf-2, din-1, vps-50, unc-71, nlr-1,
lin-13, F54B3.1, T09B4.5, klp-20, spc-1, M01B12.4, unc-84, zfp-1, nosr-1, ptp-3, let-526, unc-70, F46H5.4, ceh-20, pqn-80, cnt-2, mtm-3, spk-1, B0511.12, emb-5, let-502, pqn-65, F07C6.4, K10C3.4, miz-1,
spat-3, top-2, R04E5.8, plx-1, apc-17, atm-1, wnk-1, syg-2, ceh-58, ztf-6, lron-11, sax-3, src-1, sdc-3, ddr-2, gei-4, mab-20, gex-2, pkn-1, sop-2, cmtr-1, K09F5.6, pqe-1, dpy-22, ama-1
